Organism: Sus scrofa
Source: Gene Ontology annotations
Aspect: biological process
Evidence codes: IBA biological aspect of ancestor; IEA electronic annotation; ISS sequence or structural similarity

Genes annotated directly (8):
- TMEM175 (transmembrane protein 175): involved in, IEA
- RAB20 (RAB20, member RAS oncogene family): involved in, IEA
- RAB39A (RAB39A, member RAS oncogene family): involved in, IBA; IEA
- RAB7B (RAB7B, member RAS oncogene family): involved in, IBA
- RAB34 (RAB34, member RAS oncogene family): involved in, ISS; IBA
- RAB32 (RAB32, member RAS oncogene family): involved in, IBA
- PIKFYVE (phosphoinositide kinase, FYVE-type zinc finger containing): involved in, IBA; IEA
- CLN3 (CLN3 lysosomal/endosomal transmembrane protein, battenin): involved in, IEA

GO term: phagosome-lysosome fusion
The creation of a phagolysosome from a phagosome and a lysosome.
Identifier: GO:0090385
Parent terms: is a vesicle fusion; part of phagolysosome assembly
